GO term: proton-transporting two-sector ATPase complex, proton-transporting domain
Species: Nakaseomyces glabratus CBS 138
Database: Gene Ontology annotations
Description: A protein complex that forms part of a proton-transporting two-sector ATPase complex and carries out proton transport across a membrane. The proton-transporting domain (F0, V0, or A0) includes integral and peripheral membrane proteins.
Identifier: GO:0033177
Parent terms: is a membrane protein complex; part of proton-transporting two-sector ATPase complex
Child terms with annotated genes: proton-transporting V-type ATPase, V0 domain (7)
Aspect: cellular component
Evidence codes: IEA electronic annotation

Genes annotated directly (3):
- CAGL0I01562g: part of, IEA
- CAGL0E06204g: part of, IEA
- CAGL0J00627g: part of, IEA

Further genes annotated to more specific terms (4):
- STV1 (H(+)-transporting V0 sector ATPase subunit a)
- CAGL0M00660g
- CAGL0H03938g
- CAGL0C02959g
